Gene list: ribosome assembly
Species: Homo sapiens
Database: Harmonizome dataset GO Biological Process Annotations
Description: The aggregation, arrangement and bonding together of the mature ribosome and of its subunits. (Gene Ontology, GO_0042255)
Link: http://amigo.geneontology.org/amigo/term/GO:0042255
Set type: biological process
Association: gene-biological process associations from curated gene annotations
Measurement: association by literature curation

Genes (14):
BMS1, C1QBP, DDX3X, EFL1, EIF2A, EIF6, MPV17L2, MTERF4, NIP7, NPM1, NSUN4, SBDS, TSR1, VCX
